CEBPD (CCAAT enhancer binding protein delta)
Homo sapiens, ChEA3 tissue library, lung

Content: genes co-expressed with the factor in samples of this tissue

Co-expressed genes (300):
C11orf96, SOCS3, KLF9, JUN, GADD45B, RPS6KA2, ETS2, RHOB, ITPKC, CRY2, ZFP36, RASIP1, DEPP1, SOD3, MMP28, NPR1, JUND, TMEM125, IL1R1, ICAM1, DLC1, MFSD2A, CSRNP1, RGCC, ABCA3,
SFTPD, JUNB, PER1, B3GNT8, SLC25A25, RHOBTB2, PID1, TMPRSS2, CH25H, PEBP4, NR4A1, MAP3K6, C2, IL6R, TRIB1, TNS2, CACNA2D2, NEDD9, HBEGF, BCL6, TCIM, CTSH, FAM20A, MTARC2, CRTAC1,
CXCL17, SUSD2, SLC19A2, LGI3, NAPSA, BMP2, CYB5A, FLRT3, SDC4, RASD1, DUOX1, KLF4, SOCS2, ZFAND5, SCNN1B, SGMS2, EGR1, CITED2, GATA6, HOPX, RASL11A, ATF3, PLXNA2, BTG2, PLA2G4F,
SFTPC, GSN, STAT3, SNX25, MAFB, HSPB8, FAM107A, SFTA2, SFTA3, ARHGAP31, TOB2, SLC34A2, SLC46A2, TMEM63B, SELENBP1, MEGF6, AQP1, GEM, SCARF1, LRIG1, ALOX15B, WIF1, FCGRT, PDPN, SFTPA1,
FLT1, CX3CL1, ACADL, RAB11FIP1, SPSB1, TXNDC11, CEBPA, RAI2, SLC27A3, SDR16C5, UBL3, IL4R, IGFBP7, PLPP3, CD302, AGR3, RILP, C1orf21, DUOXA1, RNF145, THBD, SERPINF1, SERPINF2, CFD, LAMP3,
CXCL2, SERTAD1, RBPMS, TMT1A, ATOH8, USP54, PRX, ACVRL1, LDLR, FOS, PIGA, WWC3, ANGPTL1, C3, TLE2, CIMAP1B, PRKCE, CLIC2, SEMA4A, FOSB, GALNT18, STX12, ADGRF5, DUSP6, SFTPB,
HLF, PTP4A3, CLEC3B, SPARCL1, ELAPOR2, SUSD6, TRIM8, ADAMTS1, PDZD2, ATP2C2, HYAL2, RNASE1, SLC39A8, SOX17, ICAM4, SLC22A31, MAOA, MMP23B, LRRK2, ADAMTS8, PRKCZ, APOLD1, CDH5, BCL6B, STEAP4,
PDK4, MID1IP1, DCN, GKN2, CEBPB, GADD45G, C1QTNF5, NFKBIZ, TLNRD1, RGS16, ECHDC3, SFTPA2, SACK1E, AXIN2, FIBIN, NKX2-1, IL34, SGK1, CD93, TAPT1, UBTD1, OMD, AHCYL2, TNS1, DRAM1,
FOLR1, SPRY4, PELI1, CTSO, ALKAL2, SLC66A2, KLF13, AOC3, FNIP2, TGFBR2, UNC13B, BCAM, RND1, GPD1L, C1R, MMRN2, CASKIN2, CPB2, PDLIM3, PLPP1, EFCC1, MGP, CST3, KCNS3, MKNK2,
TMEM163, LMCD1, CCN5, CPAMD8, ZNF385B, LRRN4, PPP1R13B, MT1M, IRX2, CGNL1, ANOS1, NR3C2, CLEC14A, PPP1R15A, CASZ1, SLC49A3, TYMP, FAM184A, NEDD4L, AGPAT2, LMTK1, TIMP3, RASL12, FHDC1, SERPING1,
RASGRF1, HIPK3, CFAP410, EDNRB, DUSP1, NBL1, GJA4, PXDC1, NOTCH1, MUC1, RAMP2, TNFSF12, PARM1, MYLIP, HYAL1, ID4, HSD17B6, DAAM2, PIP5K1B, NCOA7, NDN, HLX, CYP2B7P, SNX30, ABI3BP,
PRELP, TMEM243, CFI, FBXW4, SLPI, CYP4X1, EHD4, ZDHHC3, SELENOP, TMEM165, KCNQ1, TAMALIN, KCNJ8, MCL1, LONRF1, NPC2, ENTREP1, SLCO4C1, CYP4B1, CAT, NPNT, DLL4, LTBP4, IRX3, IRX5
